GO term: response to activity
Species: Bos taurus
Database: Gene Ontology annotations
Description: Any process that results in a change in state or activity of a cell or an organism (in terms of movement, secretion, enzyme production, gene expression, etc.) as a result of an activity stimulus.
Identifier: GO:0014823
Parent terms: is a response to stimulus
Child terms with annotated genes: response to muscle activity (8)
Aspect: biological process
Evidence codes: IEA electronic annotation; ISS sequence or structural similarity

Genes annotated directly (5):
- CRY2 (cryptochrome circadian regulator 2): involved in, IEA
- IL6 (interleukin 6): involved in, ISS
- BLOC1S6 (biogenesis of lysosomal organelles complex 1 subunit 6): involved in, IEA
- CRY1 (cryptochrome circadian regulator 1): involved in, IEA
- GCG (glucagon): involved in, ISS; IEA

Further genes annotated to more specific terms (8):
- A0AAA9SF07
- CAPN3 (calpain 3)
- FN1 (fibronectin 1)
- ITGA5 (integrin subunit alpha 5)
- MYOG (myogenin)
- PERM1 (PPARGC1 and ESRR induced regulator, muscle 1)
- PPARGC1A (PPARG coactivator 1 alpha)
- RYR2 (ryanodine receptor 2)
